Gene set: LINC02444
Species: Homo sapiens
Database: Enrichr library lncHUB lncRNA Co-Expression
Set type: genes whose expression correlates most with the named gene across public RNA-seq samples
Resource: https://amp.pharm.mssm.edu/lnchub/

Genes (100):
- ACER2 (alkaline ceramidase 2)
- ACSM6 (acyl-CoA synthetase medium chain family member 6)
- ADAD2 (adenosine deaminase domain containing 2)
- ADAM17 (ADAM metallopeptidase domain 17)
- ADAMTS20 (ADAM metallopeptidase with thrombospondin type 1 motif 20)
- ALG1L1P (ALG1 like 1, pseudogene)
- ARHGAP23 (Rho GTPase activating protein 23)
- ASPM (assembly factor for spindle microtubules)
- ATF7IP2 (activating transcription factor 7 interacting protein 2)
- ATP23 (ATP23 metallopeptidase and ATP synthase assembly factor homolog)
- BMP3 (bone morphogenetic protein 3)
- C12orf56 (chromosome 12 open reading frame 56)
- CAPN6 (calpain 6)
- CBY2 (chibby family member 2)
- CDH12 (cadherin 12)
- CDIN1 (CDAN1 interacting nuclease 1)
- CENPL (centromere protein L)
- CKAP2L (cytoskeleton associated protein 2L)
- CNGB3 (cyclic nucleotide gated channel subunit beta 3)
- COPZ1 (coat protein complex I subunit zeta 1)
- COX7B2 (cytochrome c oxidase subunit 7B2)
- CTDSP2 (CTD small phosphatase 2)
- DCAF12L2 (DDB1 and CUL4 associated factor 12 like 2)
- DHRS2 (dehydrogenase/reductase 2)
- DHX36 (DEAH-box helicase 36)
- DIPK2A (divergent protein kinase domain 2A)
- DR1 (down-regulator of transcription 1)
- DUXA (double homeobox A)
- DYRK2 (dual specificity tyrosine phosphorylation regulated kinase 2)
- FAABTP (fatty acid amide binding transmembrane protein)
- FAM78B (family with sequence similarity 78 member B)
- FRRS1 (ferric chelate reductase 1)
- GJB7 (gap junction protein beta 7)
- GRHL1 (grainyhead like transcription factor 1)
- GRHL3 (grainyhead like transcription factor 3)
- H2BW2 (H2B.W histone 2)
- HDIP1 (HDAC and MIER1 interacting protein 1)
- HMGA2 (high mobility group AT-hook 2)
- IL11RA (interleukin 11 receptor subunit alpha)
- IQCM (IQ motif containing M)
- KIF20A (kinesin family member 20A)
- KRTAP5-9 (keratin associated protein 5-9)
- LRRC69 (leucine rich repeat containing 69)
- MAEL (maelstrom spermatogenic transposon silencer)
- MAGEC3 (MAGE family member C3)
- MARCOL (MARCO like)
- MORC2 (MORC family CW-type zinc finger 2)
- MRGPRX2 (MAS related GPR family member X2)
- N4BP1 (NEDD4 binding protein 1)
- NAA50 (N-alpha-acetyltransferase 50, NatE catalytic subunit)
- NECTIN1 (nectin cell adhesion molecule 1)
- NECTIN4 (nectin cell adhesion molecule 4)
- NEMP1 (nuclear envelope integral membrane protein 1)
- NTMT2 (N-terminal Xaa-Pro-Lys N-methyltransferase 2)
- NYNRIN (NYN domain and retroviral integrase containing)
- OR10A7 (olfactory receptor family 10 subfamily A member 7)
- OR13A1 (olfactory receptor family 13 subfamily A member 1)
- OR2J1 (olfactory receptor family 2 subfamily J member 1)
- OR52L1 (olfactory receptor family 52 subfamily L member 1)
- OR56A5 (olfactory receptor family 56 subfamily A member 5)
- OR56B4 (olfactory receptor family 56 subfamily B member 4)
- OR5M11 (olfactory receptor family 5 subfamily M member 11)
- OR9K2 (olfactory receptor family 9 subfamily K member 2)
- PAPPA (pappalysin 1)
- PARD6G (par-6 family cell polarity regulator gamma)
- PEDS1 (plasmanylethanolamine desaturase 1)
- PGM2 (phosphoglucomutase 2)
- PLAG1 (PLAG1 zinc finger)
- PM20D1 (peptidase M20 domain containing 1)
- POGK (pogo transposable element derived with KRAB domain)
- POU6F2 (POU class 6 homeobox 2)
- PPARG (peroxisome proliferator activated receptor gamma)
- RNASE13 (ribonuclease A family member 13 (inactive))
- RPAP3 (RNA polymerase II associated protein 3)
- RSRC1 (arginine and serine rich coiled-coil 1)
- S100A7P3 (S100 calcium binding protein A7 pseudogene 3)
- SCARA5 (scavenger receptor class A member 5)
- SDC1 (syndecan 1)
- SEMA3F (semaphorin 3F)
- SENP1 (SUMO specific peptidase 1)
- SERTAD2 (SERTA domain containing 2)
- SKP2 (S-phase kinase associated protein 2)
- SLC38A2 (solute carrier family 38 member 2)
- SLC44A5 (solute carrier family 44 member 5)
- SLCO6A1 (solute carrier organic anion transporter family member 6A1)
- SNX31 (sorting nexin 31)
- SUMO4 (small ubiquitin like modifier 4)
- TAF1B (TATA-box binding protein associated factor, RNA polymerase I subunit B)
- TAMM41 (TAM41 mitochondrial translocator assembly and maintenance homolog)
- TDG (thymine DNA glycosylase)
- TET3 (tet methylcytosine dioxygenase 3)
- TMTC3 (transmembrane O-mannosyltransferase targeting cadherins 3)
- UBXN2A (UBX domain protein 2A)
- UGT2A1 (UDP glucuronosyltransferase family 2 member A1 complex locus)
- UGT2A2 (UDP glucuronosyltransferase family 2 member A2)
- UPK2 (uroplakin 2)
- WBP11 (WW domain binding protein 11)
- XCL1 (X-C motif chemokine ligand 1)
- ZNF440 (zinc finger protein 440)
- ZNF726 (zinc finger protein 726)
